Organism: Homo sapiens
Source: Harmonizome dataset PFOCR Pathway Figure Associations 2024
Set type: pathway
Association: protein-pathway associations extracted from figures in published literature
Measurement: association by literature curation

Genes (7):
BCR, CAV1, CAV2, CAV3, CD38, PLN, PPID

Gene set: PMC3043094__F3
Identifying Consensus Disease Pathways in Parkinson's Disease Using an Integrative Systems Biology Approach (Pathway Figure Optical Character Recognition, )
Study: PMC3043094
Link: https://pfocr.wikipathways.org/figures/PMC3043094__F3.html
